Organism: Homo sapiens
Source: ChEA3 tissue library, liver
Content: genes co-expressed with the factor in samples of this tissue

Co-expressed genes (300):
TP53BP1, YEATS2, ZNF827, LAMC1, SLC39A10, PLEKHA8, ZNF532, ZNF286A, TTC3, ANKRD50, ADAM17, MEX3C, ZNF607, RALGAPB, PTPN13, ARMCX2, EXOC6B, RABGAP1, GALNT7, ZNF518B, VPS35, GLG1, LAMB1, LLGL1, TRPC1,
POLR2B, NSD1, CAND1, SCRN1, DBN1, USP22, SCAF8, PAPSS1, PRRC1, ENTPD4, RHOBTB3, CAMSAP2, WWC3, KDM3B, MPZL1, TSPYL3, CBX1, FKBP10, ROR2, GJA1, PFN2, EPHA4, NSMAF, MANBA, MYO9A,
ZNF737, MIB1, POLR3D, ADAM10, APAF1, CSDE1, SLC25A36, SMARCA5, CCNG2, FOCAD, DESI2, MB21D2, DDB1, FAR1, KIF5B, COPB1, AP3B1, TNPO1, SPART, GLS, EIF4G2, MAGED2, IGF2BP2, PRDM4, UBXN7,
PPP4R1, ZNF730, USP46, CTNNB1, CTPS2, CTNNA1, SPTAN1, G3BP2, PTPN14, DNAAF9, CAPRIN1, HDAC2, SEMA3C, GOLGA3, SUCO, GPX8, KIAA0753, CREB3L2, TANC2, MFGE8, FGD1, MACROH2A1, NSD3, EXOC1, ZNF677,
KLC1, KDM1A, SPIN1, MORF4L2, AHNAK, XPR1, DYNC2H1, DYNC1H1, CLTC, RAB3GAP1, DYNC1LI2, CCDC136, PYGO1, SINHCAF, RBPJ, EDA2R, IGF2BP1, RAB23, MARCKS, AP2B1, ATP2B1, ANKIB1, GPR161, PPP2R3A, PTK2,
CHD4, VANGL2, COPB2, CCNJ, SLC4A7, ARFGEF1, COG6, FNBP1L, COPG2, LRRC41, GTF3C4, SMG6, HYCC1, CHD8, DPY19L3, NPEPPS, PRR14L, TRIM32, PAM, ARL10, LHFPL2, SLC25A24, ZSCAN12, SEC31A, TUB,
CBX5, CHD3, MAML2, KLHL9, IGF1R, RP11-382A20.3, SLK, CSRNP2, TCF12, HEATR6, ARMCX1, LUZP1, OTUD3, MED13L, MXRA7, HDLBP, RCOR1, RP11-317B17.4, TLCD5, PRKCI, RBMS2, MMS19, RYK, ZDBF2, ZFP28,
MTA3, DNAJC13, NCKAP1, ZFR, GTF3C1, LIMA1, TLK2, ZDHHC7, FXR1, FZD7, MEAK7, MORF4L1, DHX40, LRCH2, ZNF711, TNKS, KDM5C, DHX15, SAMTOR, ZBED4, MGA, WDFY3, ATP8B2, TENM3, SEPTIN2,
EFNB2, IGF2BP3, PHKA1, AMOTL1, CCDC6, SACS, P3H3, ZNF93, MINAR1, RNMT, MYH10, ZBTB4, CCDC93, FOXJ3, TRIO, MYEF2, USP34, CKAP4, TRIP12, UBR5, COL5A2, TET1, ZNF525, SMARCAD1, ZMYM4,
RAB11FIP5, SCUBE3, NRCAM, COL4A5, PNMA8A, GSK3B, UBE2Z, FAF2, ARCN1, BBX, FLNB, ZNF610, BMPR1A, LRRC1, MATR3, MEIS3, CMTM4, IGDCC4, RASA1, RC3H2, SERPINH1, CACNB3, ZNF146, TMEM237, ARHGEF10,
TYRO3, ZNF134, WAC, CTBP2, ITGAV, ABL1, BTBD7, SLC38A1, TRIM6, ZNF83, ANKRD52, IGSF3, FUT8, PCDH7, YME1L1, TMEM87B, DLG5, SPATS2, GBF1, ZNF609, ADNP, DDX50, TCEAL9, SGTB, PLXNA3,
HNRNPC, BBS7, DNAJC18, HIF1AN, FBLIM1, FSTL1, ACLY, ATXN7L3, DOCK1, SPARC, USP53, FN1, RAVER2, FKBP14, KIDINS220, SLC39A6, TDG, SEPTIN8, ADD1, NLGN2, EIF4G3, ZNF614, STK24, NFYA, SMARCC1

Transcription factor: KDM5B (lysine demethylase 5B)
